Set: Human papillomavirus 125 putative E2 protein (gene: E2)
Species: Homo sapiens
Database: Enrichr library Virus-Host PPI P-HIPSTer 2020
Set type: human proteins that interact, or are predicted to interact, with a virus or viral protein
Resource: http://phipster.org/

Genes (85):
- U2AF2 (U2 small nuclear RNA auxiliary factor 2)
- CSNK2A1 (casein kinase 2 alpha 1)
- RBM38 (RNA binding motif protein 38)
- SRSF1 (serine and arginine rich splicing factor 1)
- SRSF9 (serine and arginine rich splicing factor 9)
- YWHAH (tyrosine 3-monooxygenase/tryptophan 5-monooxygenase activation protein eta)
- EEF2 (eukaryotic translation elongation factor 2)
- ITGA4 (integrin subunit alpha 4)
- HSP90AA1 (heat shock protein 90 alpha family class A member 1)
- YWHAG (tyrosine 3-monooxygenase/tryptophan 5-monooxygenase activation protein gamma)
- MSN (moesin)
- CUTA (cutA divalent cation tolerance homolog)
- STAT1 (signal transducer and activator of transcription 1)
- CELF6 (CUGBP Elav-like family member 6)
- CELF1 (CUGBP Elav-like family member 1)
- NPM1 (nucleophosmin 1)
- VCP (valosin containing protein)
- EGFR (epidermal growth factor receptor)
- SRC (SRC proto-oncogene, non-receptor tyrosine kinase)
- DAZ2 (deleted in azoospermia 2)
- RBMY1E (RNA binding motif protein Y-linked family 1 member E)
- TP53 (tumor protein p53)
- APP (amyloid beta precursor protein)
- FUBP1 (far upstream element binding protein 1)
- NOL8 (nucleolar protein 8)
- SIRT1 (sirtuin 1)
- HNRNPH2 (heterogeneous nuclear ribonucleoprotein H2)
- BAG3 (BAG cochaperone 3)
- EP300 (EP300 lysine acetyltransferase)
- FN1 (fibronectin 1)
- GRB2 (growth factor receptor bound protein 2)
- SYVN1 (synoviolin 1)
- UBD (ubiquitin like modifier D)
- TRAF6 (TNF receptor associated factor 6)
- GRSF1 (G-rich RNA sequence binding factor 1)
- SF3B6 (splicing factor 3b subunit 6)
- RBMXL3 (RBMX like 3)
- CELF5 (CUGBP Elav-like family member 5)
- PABPC4L (poly(A) binding protein cytoplasmic 4 like)
- CDK2 (cyclin dependent kinase 2)
- LRRK2 (leucine rich repeat kinase 2)
- CD8A (CD8 subunit alpha)
- VARS1 (valyl-tRNA synthetase 1)
- LILRB2 (leukocyte immunoglobulin like receptor B2)
- DYNLL1 (dynein light chain LC8-type 1)
- HNRNPA0 (heterogeneous nuclear ribonucleoprotein A0)
- PFAS (phosphoribosylformylglycinamidine synthase)
- ATM (ATM serine/threonine kinase)
- HNRNPA2B1 (heterogeneous nuclear ribonucleoprotein A2/B1)
- RBM27 (RNA binding motif protein 27)
- YWHAQ (tyrosine 3-monooxygenase/tryptophan 5-monooxygenase activation protein theta)
- RBM20 (RNA binding motif protein 20)
- GSK3B (glycogen synthase kinase 3 beta)
- YWHAB (tyrosine 3-monooxygenase/tryptophan 5-monooxygenase activation protein beta)
- DND1 (DND microRNA-mediated repression inhibitor 1)
- SRSF2 (serine and arginine rich splicing factor 2)
- RBM45 (RNA binding motif protein 45)
- RBM25 (RNA binding motif protein 25)
- LARP7 (La ribonucleoprotein 7, transcriptional regulator)
- YWHAZ (tyrosine 3-monooxygenase/tryptophan 5-monooxygenase activation protein zeta)
- DAZ3 (deleted in azoospermia 3)
- STAT3 (signal transducer and activator of transcription 3)
- TRIM28 (tripartite motif containing 28)
- ARHGEF4 (Rho guanine nucleotide exchange factor 4)
- EZR (ezrin)
- TRIB3 (tribbles pseudokinase 3)
- SYNCRIP (synaptotagmin binding cytoplasmic RNA interacting protein)
- B2M (beta-2-microglobulin)
- BRDT (bromodomain testis associated)
- HNRNPA3 (heterogeneous nuclear ribonucleoprotein A3)
- BRCA1 (BRCA1 DNA repair associated)
- VCAM1 (vascular cell adhesion molecule 1)
- SFN (stratifin)
- TIAL1 (TIA1 cytotoxic granule associated RNA binding protein like 1)
- RBM8A (RNA binding motif protein 8A)
- SREK1 (splicing regulatory glutamic acid and lysine rich protein 1)
- ELAVL1 (ELAV like RNA binding protein 1)
- SUMO2 (small ubiquitin like modifier 2)
- PTBP1 (polypyrimidine tract binding protein 1)
- RPS20 (ribosomal protein S20)
- RPL24 (ribosomal protein L24)
- ESR1 (estrogen receptor 1)
- PABPC1 (poly(A) binding protein cytoplasmic 1)
- YWHAE (tyrosine 3-monooxygenase/tryptophan 5-monooxygenase activation protein epsilon)
- SQSTM1 (sequestosome 1)
